Organism: Homo sapiens
Source: Harmonizome dataset GO Biological Process Annotations 2023
Set type: biological process
Association: gene-biological process associations from curated gene annotations
Measurement: association by literature curation

Genes (64):
- POLE (DNA polymerase epsilon, catalytic subunit)
- CUL4B (cullin 4B)
- GFI1 (growth factor independent 1 transcriptional repressor)
- CCND2 (cyclin D2)
- LATS2 (large tumor suppressor kinase 2)
- RCC1 (regulator of chromosome condensation 1)
- KHDRBS1 (KH RNA binding domain containing, signal transduction associated 1)
- CUL3 (cullin 3)
- EIF4E (eukaryotic translation initiation factor 4E)
- EIF4EBP1 (eukaryotic translation initiation factor 4E binding protein 1)
- DBF4 (DBF4-CDC7 kinase regulatory subunit)
- CDK3 (cyclin dependent kinase 3)
- HINFP (histone H4 transcription factor)
- CCNE2 (cyclin E2)
- LATS1 (large tumor suppressor kinase 1)
- CDK15 (cyclin dependent kinase 15)
- BACH1 (BTB domain and CNC homolog 1)
- PPP6C (protein phosphatase 6 catalytic subunit)
- NPAT (nuclear protein, coactivator of histone transcription)
- CDK17 (cyclin dependent kinase 17)
- CDK14 (cyclin dependent kinase 14)
- KLF11 (KLF transcription factor 11)
- CDC7 (cell division cycle 7)
- ACVR1B (activin A receptor type 1B)
- CACUL1 (CDK2 associated cullin domain 1)
- CUL5 (cullin 5)
- CDK4 (cyclin dependent kinase 4)
- ZNF324 (zinc finger protein 324)
- CDC34 (cell division cycle 34, ubiquitin conjugating enzyme)
- CDKN3 (cyclin dependent kinase inhibitor 3)
- USP26 (ubiquitin specific peptidase 26)
- RPS6KB1 (ribosomal protein S6 kinase B1)
- BCAT1 (branched chain amino acid transaminase 1)
- CUL2 (cullin 2)
- CAMK2A (calcium/calmodulin dependent protein kinase II alpha)
- MYC (MYC proto-oncogene, bHLH transcription factor)
- SPDYA (speedy/RINGO cell cycle regulator family member A)
- E2F2 (E2F transcription factor 2)
- CDKN1B (cyclin dependent kinase inhibitor 1B)
- CDK2 (cyclin dependent kinase 2)
- GPR132 (G protein-coupled receptor 132)
- TFDP1 (transcription factor Dp-1)
- CDC25A (cell division cycle 25A)
- CDK5 (cyclin dependent kinase 5)
- GSPT1 (G1 to S phase transition 1)
- E2F3 (E2F transcription factor 3)
- TRIM71 (tripartite motif containing 71)
- PIM2 (Pim-2 proto-oncogene, serine/threonine kinase)
- CCND1 (cyclin D1)
- USP29 (ubiquitin specific peptidase 29)
- CCND3 (cyclin D3)
- BRD4 (bromodomain containing 4)
- E2F1 (E2F transcription factor 1)
- USP37 (ubiquitin specific peptidase 37)
- CUL1 (cullin 1)
- CDKN1A (cyclin dependent kinase inhibitor 1A)
- CDK6 (cyclin dependent kinase 6)
- PLK3 (polo like kinase 3)
- CUL4A (cullin 4A)
- CDK18 (cyclin dependent kinase 18)
- PLK2 (polo like kinase 2)
- CCNE1 (cyclin E1)
- CDK16 (cyclin dependent kinase 16)
- PHF8 (PHD finger protein 8)

Gene list: G1/S transition of mitotic cell cycle
The mitotic cell cycle transition by which a cell in G1 commits to S phase. The process begins with the build up of G1 cyclin-dependent kinase (G1 CDK), resulting in the activation of transcription of G1 cyclins. The process ends with the positive feedback of the G1 cyclins on the G1 CDK which commits the cell to S phase, in which DNA replication is initiated. (Gene Ontology, GO_0000082)
Link: http://amigo.geneontology.org/amigo/term/GO_0000082
